Structure: mesonephric duct
Species: Danio rerio
Database: Alliance of Genome Resources curated wild-type expression
Description: Duct of the adult kidney (mesonephros), present bilaterally ventral to the somites and leading to the cloacal chamber.
Identifier: ZFA:0000546
Parent terms: is a duct; part of renal system
Aspect: zebrafish anatomy

Genes expressed here (3):
- ccdc80 (coiled-coil domain containing 80): (Adult, RT-PCR) PMID:25205658
- slc12a1 (solute carrier family 12 member 1): (Larval:Day 6, immunohistochemistry) PMID:19633174
- slc26a6l1 (solute carrier family 26 member 6, like 1): (Larval:Days 7-13, RNA in situ) PMID:19801433
